Organism: Homo sapiens
Source: GenCC gene-disease validity submissions

Genes (1):
- GFRA1 (GDNF family receptor alpha 1): limited (autosomal recessive, Ambry Genetics); strong (autosomal recessive, Labcorp Genetics (formerly Invitae)) PMID:33020172 PMID:34737117; strong (autosomal recessive, PanelApp Australia) PMID:33020172 PMID:34737117

Disease: renal hypodysplasia/aplasia 4
Identifier: MONDO:0030822
